GOBP_POSITIVE_REGULATION_OF_PROTEIN_POLYMERIZATION
Homo sapiens, MSigDB 2026.2.Hs, GO biological process

positive regulation of protein polymerization

Exact source: GO:0032273

Members (80):
AKAP9, ALOX15, AMBRA1, ANKRD53, ARF6, ARL2, BAG4, BAIAP2, BAIAP2L1, BAIAP2L2, BIN1, C15orf62, CARMIL1, CARMIL2, CAV3, CCL11, CCL21, CCL24, CCL26, CCR7, CDC42EP1, CDC42EP2, CDC42EP3, CDC42EP4, CDC42EP5,
CDK5R1, CDK5RAP2, CKAP5, CLASP1, CLIP1, CRACD, CSF3, CTTN, DCTN1, DRG1, EVL, FCHSD1, FCHSD2, FER, FES, GIT1, HCK, HSP90AA1, HSPA1A, HSPA1B, LMOD1, LMOD2, MAP1B, MAPRE1, MAPT,
MECP2, NAV3, NCK1, NCK2, NCKAP1, NCKAP1L, NUMA1, OCLN, PAK1, PDE4DIP, PFN1, PFN2, PINK1, PRKCE, PSRC1, PTK2B, PYCARD, RPS3, SKA1, SLAIN1, SLAIN2, SNX9, TENM1, TOGARAM1, TPPP,
TPPP2, TPPP3, TTBK1, VASP, WASHC2C
